Pathway: methylmalonic aciduria, cobalamin-related pathway
Species: Rattus norvegicus
Database: Rat Genome Database Pathway Ontology annotations
Description: A form of methylmalonic aciduria disease pathway involving cobalamin (vitamin B12) in the methionine and homocysteine metabolic pathways.
Identifier: PW:0001811
Synonyms: methylmalonic aciduria, cobalamin-related disease pathway; methylmalonic aciduria, cobalamin-related, disease pathway
Parent terms: is a methylmalonic acidemia pathway
Evidence codes: ISO sequence orthology

Genes annotated directly: ISO from SMPDB (19):
Abat, Acaca, Acadm, Acat1, Acss1, Acss3, Aldh6a1, Bckdha, Bckdhb, Dbt, Dld, Echs1, Hibch, Ldhal6b, Mcee, Mlycd, Mmut, Pcca, Pccb
